# transition metal ion binding

Organism: Rattus norvegicus
Source: Gene Ontology annotations
Aspect: molecular function
Further genes annotated only to more specific terms: 1110
Evidence codes: IDA direct assay; IEA electronic annotation; ISO sequence orthology; ISS sequence or structural similarity

Binding to a transition metal ions; a transition metal is an element whose atom has an incomplete d-subshell of extranuclear electrons, or which gives rise to a cation or cations with an incomplete d-subshell. Transition metals often have more than one valency state. Biologically relevant transition metals include vanadium, manganese, iron, copper, cobalt, nickel, molybdenum and silver.

Genes annotated directly (4):
- Rida (reactive intermediate imine deaminase A): enables, IDA PMID:10089464
- Sncb (synuclein, beta): enables, ISO
- Ppp1ca (protein phosphatase 1 catalytic subunit alpha): enables, ISS; IEA; ISO
- Bglap (bone gamma-carboxyglutamate protein): enables, ISO

Genes annotated directly: enables, IEA (17):
- Rptn (repetin)
- Sntn (sentan, cilia apical structure protein)
- App (amyloid beta precursor protein)
- S100a7a (S100 calcium binding protein A7A)
- S100g (S100 calcium binding protein G)
- Tchhl1 (trichohyalin-like 1)
- Crnn (cornulin)
- ENSRNOG00000064129
- Alkbh8 (alkB homolog 8, tRNA methyltransferase)
- Aplp2 (amyloid beta precursor like protein 2)
- Flg (filaggrin)
- S100a5 (S100 calcium binding protein A5)
- S100a3 (S100 calcium binding protein A3)
- S100a4 (S100 calcium-binding protein A4)
- Aplp1 (amyloid beta precursor like protein 1)
- Tchh (trichohyalin)
- ENSRNOG00000064486

Identifier: GO:0046914
Parent terms: is a metal ion binding
Child terms with annotated genes: iron ion binding (221); copper ion binding (62); zinc ion binding (784); nickel cation binding (10); manganese ion binding (68); molybdenum ion binding (4); mercury ion binding (6); cadmium ion binding (6); cobalt ion binding (9)
